Organism: Saccharomyces cerevisiae S288C
Source: Gene Ontology annotations
Aspect: molecular function
Evidence codes: IBA biological aspect of ancestor; IDA direct assay

Genes annotated directly (1):
- SSU1 (Ssu1p): enables, IDA PMID:10870099; IBA

GO term: sulfite transmembrane transporter activity
Enables the transfer of sulfite ions from one side of a membrane to the other.
Identifier: GO:0000319
Synonyms: sulphite transporter activity
Parent terms: is a sulfur compound transmembrane transporter activity
